# Hedgehog signaling complex

Organism: Drosophila melanogaster
Source: Gene Ontology annotations
Aspect: cellular component
Evidence codes: IPI physical interaction

A multiprotein complex that binds microtubules in a Hedgehog-dependent manner, and is required for signal transduction by members of the Hedgehog family of proteins. The core components of the complex are the serine/threonine protein kinase Fused, the kinesin motor protein Costal2 (Cos2), and a zinc finger transcription factor (Gli family members in humans, and Cubitus interruptus (Ci) in Drosophila).

Genes annotated directly (3):
- ci (cubitus interruptus): part of, IPI with cos PMID:10825151; IPI with fu PMID:10825151; IPI PMID:9244297; IPI with cos, fu PMID:9244297
- cos (costa): part of, IPI with fu PMID:10825151; IPI with ci PMID:10825151; IPI PMID:9244297; IPI with fu, ci PMID:9244297
- fu (fused): part of, IPI with cos PMID:10825151; IPI with ci PMID:10825151; IPI PMID:9244297; IPI with cos, ci PMID:9244297

Identifier: GO:0035301
Synonyms: Hedgehog signalling complex; HSC
Parent terms: is a intracellular protein-containing complex
